GO term: histone H3K4me3 reader activity
Species: Rattus norvegicus
Database: Gene Ontology annotations
Description: A histone reader that recognizes a histone H3 trimethylated at lysine 4.
Identifier: GO:0140002
Parent terms: is a histone H3 reader activity
Aspect: molecular function
Evidence codes: IBA biological aspect of ancestor; IEA electronic annotation; ISO sequence orthology; ISS sequence or structural similarity

Genes annotated directly (6):
- Chd8 (chromodomain helicase DNA binding protein 8): enables, ISS; ISO
- Ing3 (inhibitor of growth family, member 3): enables, IBA; ISO
- Ing4 (inhibitor of growth family, member 4): enables, IBA; IEA; ISO
- Morc3 (MORC family CW-type zinc finger 3): enables, IBA; IEA; ISO
- Spin1 (spindlin 1): enables, ISS; IBA; ISO
- Spin2b (spindlin family member 2B): enables, IBA; ISO

Genes annotated directly: enables, ISO (11):
Chd1, Ing1, Ing2, Morc4, Phf1, Phf8, Sgf29, Spin2a, Spin4, Taf3, Zcwpw1

Genes annotated directly: enables, IEA; ISO (8):
Cxxc1 Ing5 Kmt2e Phf19 Phf2 Pygo1 Rag2 Zcwpw2

Genes annotated directly: enables, IBA (16):
- LOC134486244 (Y-linked testis-specific protein 1-like)
- Spin2bl1 (spindlin family member 2B like 1)
- LOC134486234 (Y-linked testis-specific protein 1-like)
- LOC134486250 (Y-linked testis-specific protein 1-like)
- LOC120097510 (spindlin-1-like)
- ENSRNOG00000064787
- LOC134486240 (Y-linked testis-specific protein 1-like)
- LOC134484462 (Y-linked testis-specific protein 1-like)
- LOC134486228 (Y-linked testis-specific protein 1-like)
- LOC134484366 (Y-linked testis-specific protein 1-like)
- LOC120100784 (spindlin-1-like)
- LOC134481126 (Y-linked testis-specific protein 1-like)
- LOC134484320 (Y-linked testis-specific protein 1-like)
- LOC120099686 (Y-linked testis-specific protein 1-like)
- Ssty1-ps5 (spermiogenesis specific transcript on the Y 1, pseudogene 5)
- LOC134486264 (Y-linked testis-specific protein 1-like)
